Set: PMC6424977-41467 2019 9182 MOESM10 ESM.xlsx-MI-ID MITF
Species: Homo sapiens
Database: Enrichr library Rummagene transcription factors
Study: PMC6424977
Set type: gene sets mined from supplementary tables of open-access papers
Resource: https://rummagene.com/

Genes (17):
GET1 ATP5PF TRPM2 FAM3B MRPL39 PSMG1 CFAP410 TRAPPC10 HSPA13 FTCD SLC37A1 PIGP PDXK LCA5L HSF2BP YBEY RSPH1
